autosomal dominant progressive external ophthalmoplegia with mitochondrial DNA deletions 5
Caenorhabditis elegans, Alliance of Genome Resources disease annotations

A chronic progressive external ophthalmoplegia that has material basis in heterozygous mutation in the RRM2B gene on chromosome 8q22.3.

Identifier: DOID:0111518
Synonyms: autosomal dominant progressive external ophthalmoplegia 5; PEOA5
Parent terms: is a autosomal dominant disease; is a chronic progressive external ophthalmoplegia
Evidence codes: IEA electronic annotation

Associated genes (2):
- rnr-2 (Ribonucleoside-diphosphate reductase small chain): implicated via orthology, IEA based on RRM2B (Hsa)
- twnk-1 (SF4 helicase domain-containing protein): implicated via orthology, IEA based on mtDNA-helicase (Dme)
